Disease: non-syndromic X-linked intellectual disability 58
Species: Rattus norvegicus
Database: Rat Genome Database disease ontology annotations
Description: A non-syndromic X-linked intellectual disability characterized by mild to moderate intellectual disability and no consistent dysmorphic features that has material basis in hemizygous mutation in the TSPAN7 gene on chromosome Xp11.4.
Identifier: DOID:0112024
Synonyms: INTELLECTUAL DISABILITY, X-LINKED 58; MRX58; TSPAN7-RELATED CONDITION; XLID58; X-linked intellectual developmental disorder 58; X-linked mental retardation 58
Parent terms: is a non-syndromic X-linked intellectual disability; is a X-linked recessive disease
Evidence codes: ISO sequence orthology

Genes annotated directly (1):
- Tspan7 (tetraspanin 7): ISO from CTD; ISO from OMIM; ISO from ClinVar PMID:25741868
